# hereditary sensory and autonomic neuropathy type 2B

Organism: Danio rerio
Source: Alliance of Genome Resources disease annotations
Evidence codes: IEA electronic annotation

A hereditary sensory and autonomic neuropathy type 2 characterized by early childhood onset of distal sensory impairment that has material basis in homozygous mutation in the RETREG1 gene on chromosome 5p15.

Associated genes (1):
- retreg1 (reticulophagy regulator 1): implicated via orthology, IEA based on RETREG1 (Hsa)

Identifier: DOID:0070150
Synonyms: hereditary sensory and autonomic neuropathy, type IIB; HSAN2B; RETREG1-RELATED CONDITION
Parent terms: is a hereditary sensory and autonomic neuropathy type 2
